cellular response to UV
Candida tropicalis MYA-3404, Gene Ontology annotations

Any process that results in a change in state or activity of a cell (in terms of movement, secretion, enzyme production, gene expression, etc.) as a result of an ultraviolet radiation (UV light) stimulus. Ultraviolet radiation is electromagnetic radiation with a wavelength in the range of 10 to 380 nanometers.

Identifier: GO:0034644
Synonyms: cellular response to ultraviolet light stimulus; cellular response to ultraviolet radiation stimulus; cellular response to UV light stimulus; cellular response to UV radiation stimulus
Parent terms: is a response to UV; is a cellular response to light stimulus
Aspect: biological process
Evidence codes: IEA electronic annotation

Genes annotated directly: acts upstream of or within, IEA (8):
CTRG_02571, RAD1, RAD10, RAD2, RAD23, RAD52, RAD6, RFX2
